# high-affinity IgE receptor activity

Organism: Sus scrofa
Source: Gene Ontology annotations
Aspect: molecular function
Evidence codes: IBA biological aspect of ancestor; IEA electronic annotation

Combining with high affinity with an immunoglobulin of the IgE isotype via the Fc region, and transmitting the signal from one side of the membrane to the other to initiate a change in cell activity.

Genes annotated directly (1):
- FCER1A (Fc epsilon receptor Ia): enables, IBA; IEA

Identifier: GO:0019768
Synonyms: high affinity IgE receptor activity
Parent terms: is a IgE receptor activity
